UDP-glucose:hexose-1-phosphate uridylyltransferase activity
Danio rerio, Gene Ontology annotations

Catalysis of the reaction: alpha-D-galactose 1-phosphate + UDP-D-glucose = alpha-D-glucose 1-phosphate + UDP-D-galactose.

Identifier: GO:0008108
Parent terms: is a uridylyltransferase activity
Aspect: molecular function
Evidence codes: IEA electronic annotation; IMP mutant phenotype

Genes annotated directly (1):
- galt (galactose-1-phosphate uridylyltransferase): enables, IMP PMID:28913702; IEA
